Organism: Homo sapiens
Source: Probes & Drugs

Targets (6):
- KMT2A (lysine methyltransferase 2A): biochemical pActivity 4.8
- HTT (huntingtin): biochemical pActivity 6.2
- RAD52 (RAD52 DNA repair protein): biochemical pActivity 5.68
- MITF (melanocyte inducing transcription factor): cellular pActivity 4.69
- DNMT1 (DNA methyltransferase 1): biochemical pActivity 4.94
- POLB (DNA polymerase beta): biochemical pActivity 5.0

Compound: WAY-300549
